Organism: Mus musculus (genes given as human orthologs)
Source: Harmonizome dataset Allen Brain Atlas Adult Mouse Brain Tissue Gene Expression Profiles
Set type: tissue
Association: gene-tissue associations by differential expression of gene across tissues
Measurement: gene expression by in situ hybridization

High expression (1066):
FAIM, C5AR1, LOC100132146, ELP3, AZIN2, POGLUT1, VSX2, PSMD13, PLAA, IFT46, C1orf53, HYPK, SLC18A3, COLGALT2, PHOX2B, VIT, ATP9B, GAL, A4GALT, CACNA2D4, EIF1B, PPT1, NDRG2, ACP1, HPRT1,
ATG4B, ANKS1A, SLC71A1, KIF3A, GPATCH2L, ZFX, OAT, MGAT4A, PPIL1, PSMA6, CSNK1D, MRPL19, BMPR1B, TBX6, NUDT18, ZNF91, CCDC178, LRRC8E, URGCP, UBFD1, SREBF2, KLHL18, LOC101928991, DDX49, ANXA2,
MOB4, HDHD3, PGD, UBXN7, TAS2R4, OPHN1, AGBL1, MTOR, SLC6A15, ABCC8, UBXN11, SYNC, PLIN2, TCEANC2, SLC7A1, RNF20, PREPL, IZUMO1R, C2CD2, PUS7, LIMS2, NANOS3, TAGLN2, NUDT15, CDKN2D,
BACE1, BMP5, PTOV1, MAD1L1, LAX1, IRAK4, PARN, DPYSL3, PRDX6, TAGLN3, TMEM43, SUSD2, NLRP3, TAAR9, TMEM87B, DENND3, KXD1, CPT1A, MAFG, PM20D2, OSTC, MMAA, SNX3, LOC728392, C18orf32,
PNPLA7, EXOC5, GAB2, GYG1, TXNL4B, ANKRD35, DNAJC25, AGTPBP1, ENSA, ITGB1, NSDHL, IDH1, RPL7A, PTDSS1, KCNA5, KDM2A, NSMCE4A, FZR1, BEAN1, EXOG, MAPK3, SRP14, CRK, CENPP, BMX,
RABAC1, GALNT15, ASCC1, RHCG, STK38L, MDC1, CYB5R1, VSIG10L, ADGRF1, PGF, SLC5A7, POMGNT2, FNDC4, USP7, DRC10, SPEN, SKP2, PTF1A, WIF1, GPSM3, CEP290, KRT32, PINX1, ZBTB4, MCTS1,
PANX1, ADAMTSL2, IDO1, PFKFB3, FUT4, VPS41, TSPYL5, CST11, FARSB, SUCLG1, PKD1L2, STX7, SNX32, METTL26, MAN1B1, ARFGEF1, ATP1B4, CCR6, RAB7B, SLC9D1, FPGT, MSN, DBH, PROS1, TOM1L2,
KLHL34, NDUFA8, FBXL17, ATG16L1, NUS1, LFNG, GGA2, CCAR1, SLCO6A1, GLT1D1, FAAP20, RNF215, ZNF688, NUCB1, TASL, HSPB1, TXNRD3, NME2, MOV10L1, FGF20, PNPT1, NANOS2, MIP, HOXA3, AIFM2,
PPIL6, NCCRP1, DNAJB7, ACLY, SPCS2, LRP1B, GPER1, SPDL1, GTF2B, UBXN10, TRIM16, ZDHHC2, SEC23A, USP5, IFT54, DHDDS, MVD, UTP14A, RHAG, DHRS1, RHOA, CXCL3, RERE, ZSWIM2, CEPT1,
STAT3, F7, MAP4K5, LAYN, ETNK2, FIMP1, MTBP, MORC3, VPS37B, AXDND1, LRIF1, KLHL25, CLU, ZC3H6, DTNA, TTC39A, H1-8, PIRT, MIMS1, UCK1, ZNF639, CDC5L, PSMB6, COP1, LRRC34,
ZMYND8, PTPRT, HOXB5, CCNDBP1, GATAD1, CMIP, CDA, MAP2K2, IPO8, UTS2B, CLYBL, KIRREL2, WDFY2, NDUFAF1, HOXA2, SLC8B1, ANO10, LCMT2, ANKRD55, RPL15, CORO2A, BCAM, HOXA4, DRC9, CAMTA1,
NCAPH2, KCNJ14, DEGS1, LMX1A, ATG12, DMAC2L, YWHAZ, TPPP3, HVCN1, RALGAPB, CLCA4, MYB, KLC4, MMP27, POLR1C, C19orf44, IER3IP1, TSC22D2, EIF3D, CFAP157, AIF1, AMN1, NOX3, PTPRA, VDAC3,
MFSD12, SMIM23, COPA, CHMP2A, LEPROT, TNFSF8, NTRK3, UXT, MCAM, NINJ1, SLIT2, ZNF516, MSMO1, GLYR1, ZNF438, CUL4B, VDAC1, SEMA3D, TM4SF4, OR52H1, CEP68, PCSK4, ANKRD6, SPATC1L, ZNF32,
MGAM, VEGFB, TRAF3, CDC14A, PGM1, HPS6, PCSK7, HOXC6, RTCB, HOXC4, USP14, SEMA6D, PSMF1, DHX29, APC2, PRMT7, ZFHX4, CHRNA3, CHRNB1, PSMD12, HADHA, ITFG2, LGALS1, EBF2, ABCC2,
SCOC, UHMK1, SLC6A16, SLC7A11, LOC101929469, RET, PANK4, HEXIM1, NEURL4, GPR171, GNS, STX2, CDK5RAP1, KLHL14, AKNA, TYK2, UNCX, ALDOA, LIG3, ARID1A, SYT8, SPTA1, PCGF3, F9, KRT35,
PTPN18, TYR, IGDCC4, NFATC2IP, FOXI1, PFN1, SLC25A17, IHO1, DNMT3B, FAM234A, DAPK3, GAB3, DRC2, UNC93A, TXN, MAB21L2, EHD4, ARF4, ZFTA, TM2D1, ZNF648, MVK, CLCN5, KIF1A, PPIA,
COPS3, SCEL, MYOM2, ZNF750, SLC12A7, SCRIB, STX8, CCDC13, GPR150, RAD50, LNPK, BMP2, NRF1, USP22, PIP4P2, SEC61G, GFRA3, NPFF, LRRC8C, CD109, ZNF786, SIX6, CD55, NEURL3, ZNF354B,
XCL1, LRP11, GHR, SLC4A8, IP6K1, MAP4K2, NUDT12, SPRR1A, IFT70A, UBA1, LSM14B, GJA8, PIGT, AGO2, SACK1E, ZNF773, UBA2, DYNC1I1, GIMAP4, CREBRF, ALOX12, SLC16A5, ZNF76, SLC38A12, HAUS1,
PCGF5, DENR, MPP1, CIMAP1A, TMEM216, DDX20, GSTO1, LRRC14, TGIF2LX, EMD, ZFYVE9, A2M, COX6B1, TM4SF1, CST5, ZC3HAV1L, TMEM35A, FZD10, POLDIP2, HYAL2, B4GALNT3, FAM217B, PDE6D, RUNX1, BACH2,
TSHB, COPS6, ZBBX, DNAJA1, WDR89, SCG3, CLASP1, IKZF2, RAB6B, SNRPD3, BTBD1, ALX1, RBMS3, SLC10A4, NUDCD1, PTK7, CNMD, MPND, SLC35E3, SERPINA3, ENY2, C1QTNF9B, ZFTRAF1, TMEM114, SGCZ,
FAM217A, LNPEP, TAF12, GNAI3, LRRC14B, PRUNE2, IL20RA, TMEM250, SKAP1, PRPH, HS1BP3, PRDM14, GPR152, RPAP1, HSPB6, CFAP221, PPP2R1B, ARF5, RLIG1, APCS, LEPROTL1, NEK7, GCNT2, LIFR, SYN3,
PRKRA, ARFGEF2, FLOT2, MSH6, LRP2, SPOPL, CCDC47, UPF3A, BANF2, MYRFL, OPN4, TAF13, INSIG1, ZNF251, LRRIQ4, PSENEN, SNX29, SH2D1B, DRAP1, TRPV1, MED18, MPZ, AP2A2, CNGB3, PPP1R16A,
ADAMTS20, HIRA, REM1, SLC26A1, PDCD11, RIC8A, DNAI2, ARL2, BBX, FAN1, BICD1, FADS3, ACSL5, AP3B1, SCTR, CFAP36, ATP2C2, TMPRSS11F, RNF103, SYNGR3, DFFA, CLTC, SNX22, ORC2, PTPN20,
SC5D, C1GALT1C1, ACADM, PLEKHM1, GFER, AGTR2, RPL23, SMS, ATF6, SNRNP40, EIF2S3, AHNAK, SH2D4A, AHNAK2, MFAP3L, CDS2, VAT1, RTRAF, ATE1, TBX10, CDC42BPB, SYNRG, CPEB1, ODAD3, RNASEH2B,
FAM53C, HELT, FOXD3, NDUFA7, RBM19, RUFY4, ABHD8, TRIM26, CPSF2, EBF1, TBC1D21, ITGA11, STAT2, AOC2, LIMS1, PTX4, ZMYM4, NOL10, MIER3, PKNOX1, SLC34A1, CUL9, ABCA3, STARD4, CERS3,
HIF1AN, TRAPPC5, ACSL3, CLIC5, TROAP, C10orf88, CPN2, ZNF827, ADGRG4, MLANA, SSR2, NAE1, CEP57, OR10C1, FN1, NPLOC4, AKR1B1, KLHDC2, UBE4B, ARL6, FECH, TMF1, ATP5MK, HSF4, CYTIP,
IQCH, TUBB1, NKAIN3, MICOS10, ALOX5, FUNDC1, DCAF4, ODAD2, CAPRIN1, LTN1, PAIP2, MICB, ANTKMT, KRT28, CALCB, RAN, ANKRD28, HOXB4, LGALS8, USP54, FAM170A, CBFB, CNDP1, COQ6, WDR77,
SMYD3, SGPP1, PACRG, TPD52L2, TRAPPC11, TMCO1, SDHD, VRTN, CARD19, CHCHD4, NAGK, SGPL1, SGO2, BRDT, IRF9, CDC14B, PTAFR, NOP10, ZNF503, GPRIN2, MAP4K4, CNR2, DTNBP1, P2RX2, ST8SIA4,
MAGEE2, TTC33, DYM, TMCC2, NDUFS8, SCN9A, TRAF3IP3, GPAT4, CYP51A1, LCLAT1, TBC1D9B, RPGRIP1L, CDKN2B, ETV3, HMGA1, CRB2, ASAH1, PAM16, LRSAM1, TLE6, CRADD, EPPIN, PTPN9, ARHGAP42, SPATA3,
TAF11, MAPK14, ELF4, HOXB2, MPP4, HDAC2, MNX1, EXTL2, LPIN1, AHCTF1, AFF3, SLC5A1, JKAMP, SUCNR1, BPNT2, GREB1L, FBXO42, KLKB1, LIM2, STOML2, BRMS1L, ARL8A, TEDC1, MDGA1, DHRS13,
NCOA4, RECQL5, CCER1, PALB2, ABCA5, COL4A2, SLC38A9, TNS2, SMG6, FIGLA, PMM1, HEXA, PSMC6, UTRN, CAPNS1, BAZ2B, SFMBT2, SLC29A4, SUPT3H, RBM44, MGRN1, C1orf52, DPYSL5, TYW1, LMF1,
CYP17A1, ACTN2, BECN1, PDE3B, ARHGEF16, MARCHF8, MYEF2, MANBAL, GCNT3, ZSCAN26, ARID5B, S100A10, BTG4, LYPD4, NHS, ALOX12B, TFE3, REX1BD, HOXB6, ZNF235, KCNJ8, AURKA, GPX3, PSEN1, EEF1AKMT1,
SLC39A12, PAG1, UCKL1, PSMD11, UROS, TFAP2A, FABP5, NFKB1, SLC25A46, GNAZ, MSTO1, SPO11, RNF41, BTBD9, GALNT14, CYBC1, SNX27, HSF2, CD46, LSAMP, DQX1, COG5, ZNF474, PCBD1, GSTM4,
DBNL, FAM170B, BLM, G0S2, COL5A3, UBQLN4, SIGLEC9, OR4D5, NPVF, CCDC177, MAPK11, RPGR, ACADS, LMO2, SLC6A2, RHBDF1, YIF1A, ILRUN, HTRA1, MMUT, AP1G1, VPS72, CSNK1G3, ABCC9, NCBP2,
USP49, GATA2, ZC3H12C, HCRTR2, PLPP4, NOX1, ARMC6, C2orf42, SRD5A3, ABCA6, FAM193A, FSD1, ISOC1, NFYB, IQCF5, TXLNA, PTPN7, MTHFR, CTH, GOT2, CCR2, CLDND1, TSSC4, UTP3, ARMCX5,
MSRB3, ESPL1, ABCA7, TCFL5, PDE7A, TFRC, XKR5, NAA50, GLDN, URM1, SOD1, SRR, AP3S2, ASB2, SNRNP35, RCL1, MEP1B, PDAP1, ADAMTS6, OPRL1, PAN2, NPC1, RGS9BP, KAT8, AP1G2,
CFAP69, NDUFB8, HARS1, TOR1AIP1, ADGRE1, NFAM1, EIF2S2, SACK1H, TSHZ2, SQLE, MUM1, GRB2, PLD5, SLC35F3, KIF26A, SLC14A2, JAK1, HIPK4, IZUMO1, ITGA2B, SEC24A, PIH1D1, UBAP1, OR10J5, SPATA20,
NUP98, ARID5A, MGA, COPRS, GOLPH3L, PGAM1, TCF19, DSTN, C1orf216, C2orf81, NYAP1, MORC2, PNRC2, AKAP6, INTU, BMF, GEMIN5, DYTN, LIMK1, CD80, MYPOP, RCAN3, UBE2O, GSPT2, ALDH1B1,
SULT4A1, COX7B, NUP133, IGFBP3, IFT52, PDCL, FAM120A, PCBP3, PEX11B, EMILIN3, TNFAIP6, NYAP2, UCHL1, MARK4, MAPK6, SLC22A13, DNAI3, BCAT2, TLE5, PARPBP, NPHP4, COX6A1, CUL4A, BSDC1, WT1,
NMRAL1, MTRF1L, ARL14EP, NDUFS1, LSM12, PARG, CIB4, NPFFR2, RBM3, LDAF1, GRSF1, CLTA, CTTN, MTCL3, PDCL3, ASAH2, CEACAM1, REPS1, HUS1B, BLOC1S4, C1orf159, ENDOG, CREB3L1, SCGN, FHIT,
TRPV2, PPIP5K2, PTGS1, UTS2, CLTB, GREM2, LRRC15, TTLL1, NDUFB4, ALKBH2, RNF38, KMT5A, ITFG1, CC2D1B, CTDSPL, FLI1, ZFP1, REEP1, UQCRFS1, TIMD4, RAB22A, OR51S1, NDUFA10, PIGK, ADCYAP1,
PWWP3B, OXA1L, SCARB1, ELAC2, FEM1B, OR4C45, TXNRD1, G6PD, IL6, TSLIG1, STX1B, EIF4G1, SLC2A9, RDH10, COQ3, ACTR10, CCDC191, ACADL, VPS26C, TNFRSF13B, TMEM126B, CHODL, PCYOX1L, OTP, ZNRD2,
NDUFAF2, CEP120, EIF5, ZC2HC1A, THOC2, BMPER, BCHE, PCYT1A, LARP4, SNX6, SEMA4C, QRFPR, WFIKKN1, ATP6V1A, DGKA, ASTL

Low expression (531):
HGFAC, TAF3, CCDC198, MMP12, MRPL36, GNL3, CTSA, TMEM168, ASPH, CLIC3, UPB1, MLYCD, RRP7A, DCAKD, WDR26, INTS4, MMADHC, ANXA13, WDR45B, PLCL2, NXT1, LIPN, ACSS1, ZNF287, MCCC2,
KY, FBXO43, DNAJB11, GAL3ST1, CD86, SACK1G, FBLIM1, FAM167B, ZNF169, CCDC110, VCF1, AZGP1, MED13L, UBL7, MIF4GD, SPRED1, ECHDC1, DENND1C, LEMD2, CXXC1, INCA1, C17orf58, EIF4E3, CAND2, ZNF473,
CCDC158, SH3RF2, STAMBP, SCLY, IP6K3, BRK1, MSX2, G6PC1, CARS1, JPH2, POGLUT2, ARFGAP1, SSTR4, MPRIP, PRR14L, HRAS, OR10V1, KRT13, NCBP3, UHRF1, RCE1, TERT, ISCA1, TTC21A, APIP,
FAM110B, PHAF1, ZNF275, BNIP2, SH3BP2, MDFI, CD63, ZNF644, STIM1, CRIP3, SYS1, RBM12, IKBIP, EPHA5, GIN1, ALKBH8, CWC15, LTV1, FAM20B, C9orf78, ING2, SRRT, WIPF1, PLA2G2E, CUL3,
MRPL30, EDF1, KCNK10, MAF1, CDK12, PARP14, IDNK, SS18L2, COPE, MAD2L1BP, SDS, TMEM71, REXO2, AEBP2, RPL13, ADRA2C, MRPS31, ZFAND6, CORO1B, PTPRN2, NOL4L, SUZ12, TEX13A, ISG20, PROM2,
TMEM161B, CFAP95, RNF180, BORCS7, BANK1, CTDSPL2, ALDH3A2, NONO, POLR1G, UBP1, GRAMD1A, DARS2, PHF14, MRPL16, MTG2, SEC14L2, MRPS16, TXNL4A, MTA2, TEX35, CORT, GFM2, GAST, MPG, BLOC1S3,
FAM171A2, USP2, DNMT3L, TMEM174, ABRA, FKBP1A, DHX34, TRMT10C, MATR3, AASDH, WDR37, COMMD3, COG2, FCRLA, DGAT1, ZMYND11, C6orf47, CWC27, SLAMF6, F3, SERPINA6, CTC1, NUDC, UBE2I, TUBG2,
DNASE2B, SH3GL2, CHAF1A, NECAP1, S100A1, BLK, DHX32, COTL1, CAAP1, PPP6R1, C1RL, ZFYVE1, RPE, GLI1, CALHM2, RBM45, UPP2, FAM32A, TRIT1, WDR43, PM20D1, TRIR, BOD1, NARF, KIAA1191,
C15orf40, TAF4, ALG8, UNKL, VMAC, KMT5B, SETX, PDC, KRIT1, PPL, NTMT1, KLHL40, ARMCX1, GULP1, AIRIM, ARFGAP3, CHTF8, TTN, GAPVD1, FOXJ3, MEF2D, IQCC, ACP2, PRPF19, MED27,
COL13A1, CREB3, NPL, PROKR1, SLC25A41, PRKRIP1, GGA1, USP20, DCLK1, RIOK2, RHOU, VSIG4, TMEM167B, PALM, FBXL20, LUC7L, INO80, OXSM, IQGAP3, GATA5, KIF6, XRCC6, SNRNP70, CCDC148, CR2,
NABP2, TBC1D16, UBE2D3, NUDT3, SIMC1, C6orf62, CTSF, SH3D19, TAL2, HAUS5, LRRC2, CCDC22, VPS37D, PCED1A, RAB17, XCR1, DYNC2LI1, FAM110A, SSR3, HNRNPDL, HAUS7, CTU1, ZAP70, CIRBP, TIA1,
UBE2H, RILPL2, CLK4, GALNT2, EBI3, LTB4R, STRBP, VPS9D1, TBCCD1, SETD3, ERCC3, SPATA6, ZHX2, ZNF143, PIWIL1, TEX47, FLCN, RNF122, YIPF5, RABEPK, BZW1, ZSWIM1, SELENOS, GGT7, IFFO2,
CA13, MTFR1L, DDX21, UBE2M, HSF5, PRR12, ICAM4, FTSJ1, EMC3, UBN1, RMND1, B3GNT3, RBM8A, KBTBD4, ITGAV, PTP4A1, ACOT2, MTARC1, TM4SF5, CIMAP2, NCEH1, TRIM45, WDR48, OBSCN, ZFP90,
PUM3, RELCH, ZGRF1, FGA, RPAIN, FAHD1, LMCD1, EFHB, AVEN, PANK1, CPN1, TMT1B, PIANP, MICOS13, LOC100506944, DHX33, MUC20, FZD1, DISC1, LPO, CGAS, BORA, TRPT1, SMTNL1, NDUFAF4,
RASGEF1B, TUBGCP5, BMP15, CD7, PHLDA1, PIPOX, TAOK1, RITA1, POLE3, AJUBA, AAMP, ID2, ZNF518B, PITPNM1, PLEKHF1, NUP42, EDC4, PLCH2, CNNM4, AKAP14, GFOD1, XRCC1, HNRNPAB, ZNF354C, TM9SF1,
ANKRD40, CPOX, SFI1, CORO1A, HOOK2, TRIM17, PHYHIPL, ZGPAT, SIGLECL1, MRPL18, RNF43, CNIH4, CDHR5, TRIM7, RNF145, EDARADD, PKM, TYROBP, CHPF2, TAFA3, ANAPC1, ABRAXAS1, ZFP36, PHF5A, IK,
GNB1, HMG20A, WIPI1, TMC8, ATAT1, ABCE1, ACTRT3, PUS10, COA5, CLCC1, MAU2, FAM241B, DDX39A, ZBTB38, RAP2A, RAD51B, WDR62, XPO1, TPK1, GIT2, GUCY2F, DDX24, GNL2, RSPH6A, AADAT,
TMEM132A, NUDT2, DNAJC5B, ELL, CDK5R2, FANCB, ACTG1, ROBO4, PABIR1, ADGRB1, OLFML3, MCRIP1, TBPL1, GLB1L2, PCNX1, LOXL3, ETV2, KLHL20, KRT80, NANP, ENAM, PLSCR3, RAMAC, ZC3H12A, BPTF,
R3HDM2, B3GAT1, CLTRN, JDP2, SULT1B1, RPS14, CPLANE2, RPA3, NOL9, BCO1, EPS8L2, BTBD6, PNPLA3, PLSCR1, ZNF436, MNT, AMZ2, YPEL2, TIMMDC1, SMPD2, DCAF13, CHCHD2, CLRN1, PSD3, BRIP1,
AUP1, FABP3, SLC3A1, FANCE, LRRC3B, GSTM5, DMRT2, ST6GALNAC1, RPL22, BPIFB4, ALOX5AP, CASTOR1, MAMDC2, LPXN, GOPC, SIRPB1, CRISPLD1, ATP6V0D1, SLC35G6, BMP6, CDX1, KRT5, ELFN2, NUP214, DMRT1,
OR2AG1, CPT1B, NOP2, FGG, RRH, SPTBN4, TOB2, PPP1R3C, CBX2, GTF2H1, DUS2, CCAR2, SLC39A13, ALAS1, RIN1, LYPD5, GABRA5, GABRB2, PPP4R4, PEX3, ELMOD2, CMKLR2, YBX3, TDRD5, TGM4,
PLA2G4E, TLCD4, NSUN2, CNOT10, PGK2, UCHL3

Gene list: r10 part of solitary complex
